DG(20:1n9/0:0/20:3n9)
Homo sapiens, Harmonizome dataset HMDB Metabolites of Enzymes

Link: http://www.hmdb.ca/metabolites/HMDB56217
Set type: metabolite
Association: protein-metabolite associations by manual literature curation
Measurement: association by literature curation

Genes (108):
- AGK (acylglycerol kinase)
- AKAP13 (A-kinase anchoring protein 13)
- ARAF (A-Raf proto-oncogene, serine/threonine kinase)
- ARHGAP29 (Rho GTPase activating protein 29)
- ARHGAP45 (Rho GTPase activating protein 45)
- ARHGEF2 (Rho/Rac guanine nucleotide exchange factor 2)
- ARHGEF28 (Rho guanine nucleotide exchange factor 28)
- AWAT1 (acyl-CoA wax alcohol acyltransferase 1)
- AWAT2 (acyl-CoA wax alcohol acyltransferase 2)
- BRAF (B-Raf proto-oncogene, serine/threonine kinase)
- CDC42BPA (CDC42 binding protein kinase alpha)
- CDC42BPB (CDC42 binding protein kinase beta)
- CDC42BPG (CDC42 binding protein kinase gamma)
- CDIPT (CDP-diacylglycerol--inositol 3-phosphatidyltransferase)
- CDS1 (CDP-diacylglycerol synthase 1)
- CDS2 (CDP-diacylglycerol synthase 2)
- CEL (carboxyl ester lipase)
- CHPT1 (choline phosphotransferase 1)
- CIT (citron rho-interacting serine/threonine kinase)
- DAGLA (diacylglycerol lipase alpha)
- DAGLB (diacylglycerol lipase beta)
- DEF8 (differentially expressed in FDCP 8 homolog)
- DGAT1 (diacylglycerol O-acyltransferase 1)
- DGAT2 (diacylglycerol O-acyltransferase 2)
- DGAT2L6 (diacylglycerol O-acyltransferase 2 like 6)
- DGKA (diacylglycerol kinase alpha)
- DGKB (diacylglycerol kinase beta)
- DGKD (diacylglycerol kinase delta)
- DGKE (diacylglycerol kinase epsilon)
- DGKG (diacylglycerol kinase gamma)
- DGKH (diacylglycerol kinase eta)
- DGKI (diacylglycerol kinase iota)
- DGKK (diacylglycerol kinase kappa)
- DGKQ (diacylglycerol kinase theta)
- GAL3ST1 (galactose-3-O-sulfotransferase 1)
- GMIP (GEM interacting protein)
- KSR1 (kinase suppressor of ras 1)
- KSR2 (kinase suppressor of ras 2)
- LIPC (lipase C, hepatic type)
- LIPE (lipase E, hormone sensitive type)
- LIPF (lipase F, gastric type)
- LIPG (lipase G, endothelial type)
- LPL (lipoprotein lipase)
- MOGAT1 (monoacylglycerol O-acyltransferase 1)
- MOGAT2 (monoacylglycerol O-acyltransferase 2)
- MOGAT3 (monoacylglycerol O-acyltransferase 3)
- MYO9B (myosin IXB)
- PCYT1A (phosphate cytidylyltransferase 1A, choline)
- PGS1 (phosphatidylglycerophosphate synthase 1)
- PITPNM1 (phosphatidylinositol transfer protein membrane associated 1)
- PLCB1 (phospholipase C beta 1)
- PLCB2 (phospholipase C beta 2)
- PLCB3 (phospholipase C beta 3)
- PLCB4 (phospholipase C beta 4)
- PLCD1 (phospholipase C delta 1)
- PLCD3 (phospholipase C delta 3)
- PLCD4 (phospholipase C delta 4)
- PLCE1 (phospholipase C epsilon 1)
- PLCG1 (phospholipase C gamma 1)
- PLCG2 (phospholipase C gamma 2)
- PLCH1 (phospholipase C eta 1)
- PLCH2 (phospholipase C eta 2)
- PLCZ1 (phospholipase C zeta 1)
- PLEKHM1 (pleckstrin homology and RUN domain containing M1)
- PLEKHM3 (pleckstrin homology domain containing M3)
- PLPP1 (phospholipid phosphatase 1)
- PLPP2 (phospholipid phosphatase 2)
- PLPP3 (phospholipid phosphatase 3)
- PNLIP (pancreatic lipase)
- PNLIPRP1 (pancreatic lipase related protein 1)
- PNLIPRP2 (pancreatic lipase related protein 2 (gene/pseudogene))
- PNLIPRP3 (pancreatic lipase related protein 3)
- PNPLA2 (patatin like domain 2, triacylglycerol lipase)
- PNPLA3 (patatin like domain 3, 1-acylglycerol-3-phosphate O-acyltransferase)
- PNPLA4 (patatin like domain 4, phospholipase and triacylglycerol lipase)
- PRKCA (protein kinase C alpha)
- PRKCB (protein kinase C beta)
- PRKCD (protein kinase C delta)
- PRKCE (protein kinase C epsilon)
- PRKCG (protein kinase C gamma)
- PRKCH (protein kinase C eta)
- PRKCI (protein kinase C iota)
- PRKCQ (protein kinase C theta)
- PRKCZ (protein kinase C zeta)
- PRKD1 (protein kinase D1)
- PRKD2 (protein kinase D2)
- PRKD3 (protein kinase D3)
- RAF1 (Raf-1 proto-oncogene, serine/threonine kinase)
- RAPGEF2 (Rap guanine nucleotide exchange factor 2)
- RASGRP1 (RAS guanyl releasing protein 1)
- RASGRP2 (RAS guanyl releasing protein 2)
- RASGRP4 (RAS guanyl releasing protein 4)
- RASSF1 (Ras association domain family member 1)
- ROCK1 (Rho associated coiled-coil containing protein kinase 1)
- ROCK2 (Rho associated coiled-coil containing protein kinase 2)
- SGMS1 (sphingomyelin synthase 1)
- SGMS2 (sphingomyelin synthase 2)
- SLC27A1 (solute carrier family 27 member 1)
- STAC3 (SH3 and cysteine rich domain 3)
- TNS2 (tensin 2)
- TRPC3 (transient receptor potential cation channel subfamily C member 3)
- TRPC6 (transient receptor potential cation channel subfamily C member 6)
- TRPC7 (transient receptor potential cation channel subfamily C member 7)
- UNC13A (unc-13 homolog A)
- UNC13B (unc-13 homolog B)
- UNC13C (unc-13 homolog C)
- VAV2 (vav guanine nucleotide exchange factor 2)
- VAV3 (vav guanine nucleotide exchange factor 3)
